Gene list: Hidrotic ectodermal dysplasia ORPHA:189
Species: Homo sapiens
Database: Enrichr library Orphanet Augmented 2021
Set type: genes associated with a disease
Resource: http://www.orphadata.org/

Genes (101):
SERPINB13, KPLCE, A2ML1, ERMN, CRNN, KRT17P2, KRT31, WNT7A, KRT6A, TMPRSS11F, CALML5, LORICRIN, KRT16P6, SPRR4, KRT5, TMPRSS11GP, LCE6A, TMPRSS11D, SCEL, CES4A, KRT1, PGLYRP3, FAT2, SPRR2E, LGALS7,
KRT6B, ATP13A4, BCL11B, KRT6C, SPRR2A, SLURP1, DSG1, GJB6, SERPINB3, SDR9C7, MFSD6, LCE1C, KRT77, ZNF750, SPRR2B, GBP6, SPRR2G, ADAD2, LYPD5, ARAP2, SPRR1B, RPTN, LCE3D, LCE3E, DUOXA1,
KRTDAP, GOLGA7B, NIPAL4, KPRP, GNA15, WFDC5, CALML3, LCE1A, KLK9, GJB2, EPHB6, SPINK7, SACK1C, LY6D, DSG3, GJB5, RHCG, HOPX, PLCH2, CRCT1, SPRR1A, RNASE7, CLCA4, LIPM, CAPNS2,
IL36RN, SERPINB12, LIPK, SPRR2D, LGALS7B, DUOX1, S100A9, DSC1, LCE2B, KLK5, KRT2, KRT17P1, IVL, KRT78, MBP, KLK7, S100A8, KRT14, CERS3, NCCRP1, MAL, SDR16C5, S100A7, MMP28, TP53AIP1,
PGLYRP4
